GO term: P-type calcium transporter activity
Species: Drosophila melanogaster
Database: Gene Ontology annotations
Description: Enables the transfer of a solute or solutes from one side of a membrane to the other according to the reaction: ATP + H2O + Ca2+(in) = ADP + phosphate + Ca2+(out).
Identifier: GO:0005388
Synonyms: ATP-dependent calcium transmembrane transporter activity; calcium transmembrane transporter activity, phosphorylative mechanism; calcium transporting ATPase activity; calcium-transporting ATPase activity
Parent terms: is a calcium ion transmembrane transporter activity; is a P-type ion transporter activity; is a ATPase-coupled monoatomic cation transmembrane transporter activity
Aspect: molecular function
Evidence codes: IBA biological aspect of ancestor; IDA direct assay; IEA electronic annotation; IMP mutant phenotype; ISS sequence or structural similarity

Genes annotated directly (3):
- PMCA (plasma membrane calcium ATPase): enables, IEA; IBA
- SERCA (Sarco/endoplasmic reticulum Ca(2+)-ATPase): enables, IDA (part of calcium ion transport from cytosol to endoplasmic reticulum; occurs in endoplasmic reticulum membrane) PMID:24807223; IMP PMID:33892078; IEA; IBA
- SPoCk (Secretory Pathway Calcium atpase): enables, IMP PMID:16609144; IEA; IBA; ISS PMID:16609144
